# NARF

Organism: Homo sapiens
Source: miEAA, NPInter precursor

microRNAs (2):
- hsa-mir-107
- hsa-mir-6838
